congenital disorder of glycosylation type IIy
Xenopus tropicalis, Alliance of Genome Resources disease annotations

A congenital disorder of glycosylation type II that is characterized by poor overall growth and global developmental delay with impaired intellectual development and that has material basis in compound heterozygous mutations in the GET4 gene on chromosome 7p22.

Identifier: DOID:0051052
Synonyms: CDG2Y; CDG IIy; CDGIIY
Parent terms: is a congenital disorder of glycosylation type II; is a autosomal recessive disease
Evidence codes: IEA electronic annotation

Associated genes (1):
- get4 (golgi to ER traffic protein 4): implicated via orthology, IEA based on GET4 (Hsa)
